# pilomotor reflex

Organism: Bos taurus
Source: Gene Ontology annotations
Aspect: biological process
Evidence codes: IEA electronic annotation

The reflex process in which the arrectores pilorum (hair follicle) muscles contract and cause the hair to stand erect.

Genes annotated directly (1):
- ADRA1A (adrenoceptor alpha 1A): involved in, IEA

Identifier: GO:0097195
Synonyms: goosebump reflex; horripilation; piloerection
Parent terms: is a reflex
